Disease: Arthrogryposis-oculomotor limitation-electroretinal anomalies syndrome
Species: Homo sapiens
Database: Orphanet rare diseases and associated genes
Description: An inherited developmental defect syndrome characterized by multiple congenital contractures of limbs, without primary neurologic and/or muscle disease that affects limb function, and ocular anomalies (ptosis, external ophthalmoplegia and/or strabismus). Intelligence is normal.
Identifier: ORPHA:1154
Parent terms: is a Distal arthrogryposis

Associated genes (1):
- PIEZO2 (piezo type mechanosensitive ion channel component 2): disease-causing germline mutation(s) (gain of function), PMID:23487782
